Gene list: Factor XII activation
Species: Homo sapiens
Database: Harmonizome dataset GO Biological Process Annotations 2023
Description: Any process that activates Factor XII (Hageman factor). Factor XII is a protein synthesized by the liver that circulates in an inactive form until it encounters collagen or basement membrane or activated platelets (as occurs at the site of endothelial injury). Factor XII then undergoes a conformational change (becoming factor XIIa), exposing an active serine center that can subsequently cleave protein substrates and activate a variety of mediator systems. Factor XII is a participant in the clotting cascade as well as the kinin cascade. (Gene Ontology, GO_0002542)
Link: http://amigo.geneontology.org/amigo/term/GO_0002542
Set type: biological process
Association: gene-biological process associations from curated gene annotations
Measurement: association by literature curation

Genes (2):
- F12 (coagulation factor XII)
- KLKB1 (kallikrein B1)
